pronephric mesoderm
Danio rerio, Alliance of Genome Resources curated wild-type expression

Intermediate mesoderm that is located beneath the anterior somites and gives rise to the pronephros and pronephric duct.

Identifier: ZFA:0000067
Synonyms: pronephric primordium
Parent terms: is a mesoderm; part of intermediate mesoderm
Aspect: zebrafish anatomy

Genes expressed here (58):
- tube1 (tubulin, epsilon 1): (Segmentation:5-9 somites, RNA in situ); (Segmentation:1-4 somites, RNA in situ); 1 more
- hnf1bb (HNF1 homeobox Bb): (Segmentation:1-4 somites, RNA in situ) PMID:19874812
- fzd8a (frizzled class receptor 8a): (Segmentation:5-9 somites, RNA in situ) PMID:18924237
- cfap298 (cilia and flagella associated protein 298): (Segmentation:5-9 somites, RNA in situ) PMID:26904945
- tsc22d1 (TSC22 domain family, member 1): (Segmentation:10-13 somites, RNA in situ); (Segmentation:5-9 somites, RNA in situ); 1 more
- wnt8a (wingless-type MMTV integration site family, member 8a): (Segmentation:5-9 somites, RNA in situ) PMID:28359809
- cldn15a (claudin 15a): (Segmentation:5-9 somites, RNA in situ) PMID:25460834
- pax2a (paired box 2a): (Segmentation:1-4 somites, RNA in situ) PMID:24309209; (Segmentation:1-4 somites, RNA in situ) PMID:12070088; 34 more
- idh3a (isocitrate dehydrogenase (NAD(+)) 3 catalytic subunit alpha): (Segmentation:10-13 somites, RNA in situ); (Segmentation:1-4 somites, RNA in situ); 1 more
- swap70b (switching B cell complex subunit SWAP70b): (Segmentation:1-4 somites, RNA in situ) PMID:21875669
- mafa (MAF bZIP transcription factor a): (Segmentation:5-9 somites, RNA in situ) PMID:30719032
- lhx1a (LIM homeobox 1a): (Segmentation:5-9 somites, RNA in situ) PMID:10683174; (Segmentation:5-9 somites, RNA in situ) PMID:9264264; 2 more
- nav2b (neuron navigator 2b): (Segmentation:5-9 somites, RNA in situ); (Segmentation:1-4 somites, RNA in situ); 1 more
- apeh1 (acylaminoacyl-peptide hydrolase 1): (Segmentation:10-13 somites, RNA in situ); (Segmentation:5-9 somites, RNA in situ); 1 more
- sim1a (SIM bHLH transcription factor 1a): (Segmentation:5-9 somites, RNA in situ) PMID:25542995; (Segmentation:1-4 somites, RNA in situ) PMID:25542995
- twist2 (twist2): (Segmentation:1-4 somites, RNA in situ) PMID:8575325
- mns1 (meiosis-specific nuclear structural 1): (Segmentation:10-13 somites, RNA in situ); (Segmentation:5-9 somites, RNA in situ); 1 more
- cby1 (chibby 1, beta catenin antagonist): (Segmentation:5-9 somites, RNA in situ) PMID:33131181
- ivns1abpa (influenza virus NS1A binding protein a): (Segmentation:10-13 somites, RNA in situ); (Segmentation:5-9 somites, RNA in situ); 1 more
- hhip (hedgehog interacting protein): (Segmentation:5-9 somites, RNA in situ) PMID:16765934
- osr1 (odd-skipped related transcription factor 1): (Segmentation:1-4 somites, RNA in situ) PMID:17011543; (Segmentation:5-9 somites, RNA in situ) PMID:17011543
- ptbp1b (polypyrimidine tract binding protein 1b): (Segmentation:5-9 somites, RNA in situ)
- cyb5d1 (cytochrome b5 domain containing 1): (Segmentation:1-4 somites, RNA in situ); (Segmentation:5-9 somites, RNA in situ); 1 more
- wt1a (WT1 transcription factor a): (Segmentation:5-9 somites, RNA in situ) PMID:19297410; (Segmentation:5-9 somites, RNA in situ); 5 more
- rab5b (RAB5B, member RAS oncogene family): (Segmentation:5-9 somites, RNA in situ); (Segmentation:10-13 somites, RNA in situ); 1 more
- cldn3d (claudin 3d): (Segmentation:10-13 somites, RNA in situ); (Segmentation:5-9 somites, RNA in situ); 1 more
- foxj1a (forkhead box J1a): (Segmentation:1-4 somites, RNA in situ) PMID:18956329; (Segmentation:1-4 somites, RNA in situ) PMID:19011630; 1 more
- ftr82 (finTRIM family, member 82): (Segmentation:5-9 somites, RNA in situ)
- slc12a3 (solute carrier family 12 member 3): (Segmentation:5-9 somites, RNA in situ); (Segmentation:1-4 somites, RNA in situ); 1 more
- ndrg1a (N-myc downstream regulated 1a): (Segmentation:10-13 somites, RNA in situ); (Segmentation:1-4 somites, RNA in situ); 1 more
- abca5 (ATP binding cassette subfamily A member 5): (Segmentation:10-13 somites, RNA in situ); (Segmentation:5-9 somites, RNA in situ); 1 more
- ift122 (intraflagellar transport 122 homolog (Chlamydomonas)): (Segmentation:10-13 somites, RNA in situ); (Segmentation:5-9 somites, RNA in situ); 1 more
- mxd4 (MAX dimerization protein 4): (Segmentation:5-9 somites, RNA in situ); (Segmentation:10-13 somites, RNA in situ); 1 more
- ftr83 (finTRIM family, member 83): (Segmentation:1-4 somites, RNA in situ); (Segmentation:5-9 somites, RNA in situ); 1 more
- grapa (GRB2 related adaptor protein a): (Segmentation:1-4 somites, RNA in situ); (Segmentation:5-9 somites, RNA in situ); 1 more
- pkd2 (polycystic kidney disease 2): (Segmentation:5-9 somites, RNA in situ) PMID:17360770
- emilin1a (elastin microfibril interfacer 1a): (Segmentation:5-9 somites, RNA in situ); (Segmentation:10-13 somites, RNA in situ); 1 more
- mecom (MDS1 and EVI1 complex locus): (Segmentation:5-9 somites, RNA in situ) PMID:21761484; (Segmentation:5-9 somites, RNA in situ) PMID:24309209; 2 more
- osr2 (odd-skipped related transciption factor 2): (Segmentation:5-9 somites, RNA in situ) PMID:17011543
- pax8 (paired box 8): (Segmentation:5-9 somites, RNA in situ) PMID:12538519; (Segmentation:5-9 somites, RNA in situ) PMID:9671580; 5 more
- dlc (deltaC): (Segmentation:5-9 somites, RNA in situ) PMID:25078510; (Segmentation:1-4 somites, RNA in situ) PMID:25078510; 4 more
- aktip (akt interacting protein): (Segmentation:5-9 somites, RNA in situ); (Segmentation:1-4 somites, RNA in situ); 1 more
- unc119b (unc-119 lipid binding chaperone B): (Segmentation:5-9 somites, RNA in situ) PMID:31055152
- foxj1b (forkhead box J1b): (Segmentation:5-9 somites, RNA in situ) PMID:18956329; (Segmentation:1-4 somites, RNA in situ) PMID:18956329; 1 more
- ccdc40 (coiled-coil domain 40 molecular ruler complex subunit): (Segmentation:5-9 somites, RNA in situ) PMID:21131974
- acy3.2 (aspartoacylase (aminocyclase) 3, tandem duplicate 2): (Segmentation:5-9 somites, RNA in situ)
- mdh1ab (malate dehydrogenase 1Ab, NAD (soluble)): (Segmentation:5-9 somites, RNA in situ); (Segmentation:1-4 somites, RNA in situ); 1 more
- odad4 (outer dynein arm docking complex subunit 4): (Segmentation:1-4 somites, RNA in situ); (Segmentation:5-9 somites, RNA in situ); 1 more
- wnt1 (wingless-type MMTV integration site family, member 1): (Segmentation:5-9 somites, RNA in situ) PMID:16344459
- mafbb (v-maf avian musculoaponeurotic fibrosarcoma oncogene homolog Bb): (Segmentation:5-9 somites, RNA in situ); (Segmentation:1-4 somites, RNA in situ); 1 more
- gadd45ab (growth arrest and DNA damage inducible alpha b): (Segmentation:5-9 somites, RNA in situ); (Segmentation:1-4 somites, RNA in situ); 1 more
- ehd1b (EH domain containing 1b): (Segmentation:1-4 somites, RNA in situ); (Segmentation:5-9 somites, RNA in situ); 1 more
- cxcr4b (C-X-C motif chemokine receptor 4b): (Segmentation:10-13 somites, RNA in situ); (Segmentation:1-4 somites, RNA in situ); 2 more
- jag2b (jagged canonical Notch ligand 2b): (Segmentation:5-9 somites, RNA in situ); (Segmentation:10-13 somites, RNA in situ); 3 more
- hoxc11b (homeobox C11b): (Segmentation:1-4 somites, RNA in situ); (Segmentation:5-9 somites, RNA in situ); 1 more
- ak8 (adenylate kinase 8): (Segmentation:1-4 somites, RNA in situ); (Segmentation:5-9 somites, RNA in situ); 1 more
- znf703 (zinc finger protein 703): (Segmentation:5-9 somites, RNA in situ) PMID:26327644
- dnah9 (dynein, axonemal, heavy chain 9): (Segmentation:5-9 somites, RNA in situ); (Segmentation:10-13 somites, RNA in situ); 1 more
